# WP6 Integrin mediated cell adhesion

Organism: Mus musculus
Source: miEAA, miRWalk Pathways mature

microRNAs (35):
mmu-miR-451a, mmu-miR-301b-3p, mmu-miR-29b-3p, mmu-miR-126a-3p, mmu-miR-19b-3p, mmu-miR-30e-5p, mmu-miR-107-3p, mmu-miR-17-5p, mmu-miR-149-5p, mmu-miR-340-5p, mmu-miR-101a-3p, mmu-miR-124-3p, mmu-miR-223-3p, mmu-miR-190a-5p, mmu-miR-136-5p, mmu-miR-29a-3p, mmu-miR-9-5p, mmu-miR-758-3p, mmu-let-7b-5p, mmu-miR-29c-3p, mmu-miR-103-3p, mmu-miR-148a-3p, mmu-miR-34b-5p, mmu-miR-541-5p, mmu-miR-324-3p,
mmu-miR-297a-5p, mmu-miR-15a-5p, mmu-miR-709, mmu-miR-26a-5p, mmu-miR-425-5p, mmu-miR-7b-5p, mmu-miR-362-5p, mmu-miR-511-3p, mmu-miR-708-5p, mmu-miR-181a-5p
